microRNA set: GO0045773 positive regulation of axon extension
Species: Homo sapiens
Database: miEAA, miRWalk GO mature

microRNAs (60):
- hsa-miR-542-3p
- hsa-miR-140-5p
- hsa-miR-34c-5p
- hsa-miR-132-3p
- hsa-miR-299-3p
- hsa-miR-18a-5p
- hsa-miR-34a-5p
- hsa-miR-30a-3p
- hsa-miR-181b-5p
- hsa-miR-328-3p
- hsa-miR-193b-3p
- hsa-miR-182-5p
- hsa-miR-522-3p
- hsa-miR-101-3p
- hsa-miR-150-5p
- hsa-miR-21-5p
- hsa-miR-1296-5p
- hsa-miR-26b-5p
- hsa-miR-149-5p
- hsa-miR-589-5p
- hsa-miR-625-5p
- hsa-miR-200b-3p
- hsa-miR-194-5p
- hsa-miR-506-3p
- hsa-miR-181d-5p
- hsa-miR-1-3p
- hsa-miR-744-5p
- hsa-miR-484
- hsa-miR-9-5p
- hsa-miR-215-5p
- hsa-miR-374a-5p
- hsa-miR-30d-5p
- hsa-miR-92a-3p
- hsa-miR-7-5p
- hsa-miR-23b-3p
- hsa-miR-192-5p
- hsa-miR-346
- hsa-miR-145-5p
- hsa-miR-200c-3p
- hsa-miR-615-3p
- hsa-miR-30c-5p
- hsa-miR-935
- hsa-miR-126-3p
- hsa-miR-1270
- hsa-miR-624-3p
- hsa-miR-429
- hsa-miR-620
- hsa-let-7b-5p
- hsa-miR-559
- hsa-miR-25-3p
- hsa-miR-16-5p
- hsa-miR-148b-3p
- hsa-miR-455-3p
- hsa-miR-100-5p
- hsa-miR-423-3p
- hsa-miR-130b-5p
- hsa-miR-222-3p
- hsa-miR-124-3p
- hsa-miR-375-3p
- hsa-miR-106b-5p
